microRNA set: Chromosome 7
Species: Rattus norvegicus
Database: miEAA, miRBase Chromosomes precursor

microRNAs (17):
rno-let-7b, rno-let-7c-2, rno-let-7i, rno-mir-1249, rno-mir-135a, rno-mir-148b, rno-mir-151, rno-mir-196a, rno-mir-3084a-3, rno-mir-30d, rno-mir-33, rno-mir-331, rno-mir-349, rno-mir-3561, rno-mir-3586, rno-mir-615, rno-mir-875
